# convergent extension

Organism: Macaca mulatta
Source: Gene Ontology annotations
Aspect: biological process
Evidence codes: IBA biological aspect of ancestor; IEA electronic annotation

The morphogenetic process in which an epithelium narrows along one axis and lengthens in a perpendicular axis.

Genes annotated directly (2):
- NKD1 (NKD inhibitor of WNT signaling pathway 1): involved in, IEA
- NPHP3 (nephrocystin 3): involved in, IBA

Further genes annotated to more specific terms (1):
- MESP1 (mesoderm posterior bHLH transcription factor 1)

Identifier: GO:0060026
Parent terms: is a morphogenesis of an epithelium
Child terms with annotated genes: convergent extension involved in gastrulation (1); convergent extension involved in organogenesis (1)
